Organism: Xenopus laevis
Source: Gene Ontology annotations
Aspect: biological process
Evidence codes: ISS sequence or structural similarity

Genes annotated directly (2):
- ddx4.L (DEAD-box helicase 4 L homeolog): acts upstream of or within, ISS
- exd1.L (exonuclease 3'-5' domain containing 1 L homeolog): acts upstream of or within, ISS

GO term: piRNA processing
A process leading to the generation of a functional piRNA. piRNAs (Piwi-associated RNAs) are a class of 24- to 30-nucleotide RNAs derived from repeat or complex DNA sequence elements and processed by a Dicer-independent mechanism.
Identifier: GO:0034587
Synonyms: piRNA biogenesis; PIWI-associated RNA biogenesis; PIWI-associated RNA processing
Parent terms: is a regulatory ncRNA processing
